HEXYLCAINE HYDROCHLORIDE
Homo sapiens, Harmonizome dataset DGIdb Drug Targets 2026

Link: https://dgidb.org/results?searchType=drug&searchTerms=HEXYLCAINE HYDROCHLORIDE
Set type: drug
Association: protein-drug associations by data aggregation and curation
Measurement: association by data aggregation

Genes (10):
SCN7A, SCN11A, SCN3A, SCN4A, SCN2A, SCN8A, SCN1A, SCN10A, SCN9A, SCN5A
